# bone trabecula formation

Organism: Homo sapiens
Source: Harmonizome dataset GO Biological Process Annotations 2015
Set type: biological process

The process of creating a trabecula in the bone. A trabecula is a tissue element in the form of a small beam, strut or rod. (Gene Ontology, GO_0060346)

Genes (8):
THBS3, MSX2, PPARGC1B, WNT10B, COL1A1, SFRP1, MMP2, FBN2

Link: http://amigo.geneontology.org/amigo/term/GO:0060346
